Organism: Caenorhabditis elegans
Source: WormEnrichr library Phenotypes WormBase 2018
Set type: genes associated with a phenotype

Genes (128):
- abi-1 (SH3 domain-containing protein)
- abl-1 (F-actin binding domain-containing protein;Tyrosine-protein kinase;Tyrosine-protein kinase abl-1)
- act-1 (Actin-1)
- act-2 (Actin-2)
- act-3 (Actin-3)
- akt-1 (Serine/threonine-protein kinase akt-1)
- allo-1 (Allophagy receptor allo-1)
- arf-1 (ADP-ribosylation factor 1-like 2)
- arx-4 (putative actin-related protein 2/3 complex subunit 2)
- atn-1 (Alpha-actinin, sarcomeric)
- bre-1 (GDP-mannose 4,6 dehydratase 1)
- C04G6.4 (Protein TIC)
- C47B2.2 (Phosphoribosyltransferase domain-containing protein)
- ced-10 (Ras-related protein ced-10)
- ced-12 (Cell death abnormality protein 12)
- ced-2 (Cell death abnormality protein 2;SH3 domain-containing protein)
- ced-5 (Dedicator of cytokinesis protein 1)
- clp-1 (Calpain clp-1)
- cnt-1 (ANK_REP_REGION domain-containing protein;Arf-GAP with coiled-coil, ANK repeat and PH domain-containing protein 2;Truncated cnt-1)
- crn-1 (Flap endonuclease 1)
- crt-1 (Calreticulin)
- cutc-1 (Copper homeostasis protein cutC homolog)
- cyb-2.1 (G2/mitotic-specific cyclin-B)
- cyb-2.2 (Cyclin N-terminal domain-containing protein)
- cysl-1 (Cysteine synthase 1)
- daf-18 (Phosphatidylinositol 3,4,5-trisphosphate 3-phosphatase and dual-specificity protein phosphatase daf-18)
- daf-2 (Insulin-like receptor subunit beta;Protein kinase domain-containing protein;receptor protein-tyrosine kinase)
- deb-1 (Vinculin)
- dep-1 (Receptor-type tyrosine-protein phosphatase dep-1)
- dyn-1 (Dynamin)
- erm-1 (Moesin/ezrin/radixin homolog 1)
- eva-1 (Protein eva-1;SUEL-type lectin domain-containing protein)
- F22B5.10 (Calcium load-activated calcium channel homolog)
- F22F7.7 (Gamma-glutamylcyclotransferase;glutathione-specific gamma-glutamylcyclotransferase)
- F25H2.12 (Methyltransferase domain-containing protein)
- F26A3.4 (Protein-tyrosine-phosphatase)
- F31F4.1 (Nucleotide-diphospho-sugar transferase domain-containing protein)
- F53E2.2 (Actin-depolymerizing factor 1)
- fbxl-3 (Putative RNA-binding protein EEED8.10)
- fem-2 (Protein phosphatase fem-2)
- fln-2 (Calponin-homology (CH) domain-containing protein;Filamin-A;ZM domain-containing protein)
- fnta-1 (Protein farnesyltransferase/geranylgeranyltransferase type-1 subunit alpha)
- gap-2 (Ras GTPase-activating protein gap-2)
- git-1 (Arf-GAP domain-containing protein)
- gsr-1 (Glutathione reductase, mitochondrial)
- har-1 (Hemiasterlin resistant protein 1)
- hgo-1 (Homogentisate 1,2-dioxygenase)
- him-4 (EGF-like domain-containing protein;Ig-like domain-containing protein)
- hip-1 (STI1 domain-containing protein)
- hsp-1 (Heat shock protein hsp-1)
- hsp-6 (Heat shock protein hsp-6)
- icd-1 (Transcription factor BTF3 homolog)
- ifa-1 (Intermediate filament protein A;Intermediate filament protein ifa-1)
- inso-1 (BTB domain-containing protein)
- jnk-1 (Stress-activated protein kinase jnk-1)
- kin-1 (cAMP-dependent protein kinase catalytic subunit)
- let-502 (Rho-associated protein kinase let-502)
- let-60 (Ras protein let-60)
- let-92 (Serine/threonine-protein phosphatase 2A catalytic subunit)
- lim-9 (LIM domain protein;LIM zinc-binding domain-containing protein;Protein espinas)
- lov-1 (Location of vulva defective 1)
- M79.2 (Phospholipid/glycerol acyltransferase domain-containing protein)
- mlp-1 (Cysteine-rich protein 1)
- mom-4 (Mitogen-activated protein kinase kinase kinase mom-4)
- mpk-1 (Mitogen-activated protein kinase mpk-1)
- nap-1 (Nucleosome assembly protein 1-like 1)
- ndrr-1 (Protein NDRG3)
- nhx-2 (Na(+)/H(+) exchanger protein 2)
- npp-20 (Protein SEC13 homolog)
- pab-1 (Polyadenylate-binding protein)
- pat-2 (Integrin alpha pat-2)
- pat-3 (Integrin beta pat-3)
- pat-4 (Integrin-linked protein kinase homolog pat-4)
- pat-6 (Paralyzed arrest at two-fold protein 6)
- pbs-2 (Proteasome subunit beta)
- pck-1 (Phosphoenolpyruvate carboxykinase)
- pfn-1 (Profilin-1)
- phaf-1 (PHAF1 protein T01G9.2)
- pink-1 (Serine/threonine-protein kinase pink-1, mitochondrial)
- plc-3 (1-phosphatidylinositol 4,5-bisphosphate phosphodiesterase gamma plc-3)
- pld-1 (Phospholipase)
- ppk-1 (PIPK domain-containing protein)
- ptp-1 (Tyrosine-protein phosphatase 1)
- ptp-3 (Tyrosine-protein phosphatase Lar-like;protein-tyrosine-phosphatase)
- pxl-1 (Paxillin homolog 1)
- pyk-2 (Pyruvate kinase)
- rga-5 (Rho-GAP domain-containing protein)
- rho-1 (Ras-like GTP-binding protein rhoA)
- rml-1 (UTP--glucose-1-phosphate uridylyltransferase)
- rrc-1 (GTPase-activating protein rrc-1)
- rsbp-1 (Abi_C domain-containing protein)
- sdn-1 (Syndecan;putative syndecan)
- sem-5 (Sex muscle abnormal protein 5)
- set-18 (Histone-lysine N-methyltransferase set-18)
- set-23 (putative histone-lysine N-methyltransferase set-23)
- sip-1 (Stress-induced protein 1)
- smg-8 (Nonsense-mediated mRNA decay factor SMG8)
- snr-6 (putative small nuclear ribonucleoprotein E)
- sorb-1 (SH3 domain-containing protein;Sorbin and SH3 domain-containing protein 1 homolog)
- spv-1 (F-BAR domain-containing protein;Spermathecal Physiology Variant)
- sta-1 (Signal transducer and activator of transcription 1)
- syd-2 (Liprin-alpha)
- T04C9.1 (Rho GTPase-activating protein 26;SH3 domain-containing protein)
- T08B2.11 (HUN domain-containing protein)
- T12D8.9 (Protein PFC0760c-like)
- tba-4 (Tubulin alpha chain)
- tln-1 (FERM domain-containing protein;I/LWEQ domain-containing protein;Talin central domain-containing protein)
- tns-1 (Tensin homolog)
- tsp-8 (Tetraspanin)
- ttll-12 (Tubulin--tyrosine ligase-like protein 12)
- txt-9 (UPF0057 membrane protein txt-9)
- ufc-1 (Ubiquitin-fold modifier-conjugating enzyme 1)
- ufd-1 (Ubiquitin fusion degradation protein 1 homolog)
- unc-103 (Cyclic nucleotide-binding domain-containing protein;Potassium voltage-gated channel unc-103)
- unc-105 (Degenerin-like protein unc-105)
- unc-112 (Protein unc-112)
- unc-16 (JNK-interacting protein)
- unc-73 (CRAL-TRIO domain-containing protein;DH domain-containing protein;Rho guanine nucleotide exchange factor 26;Triple functional domain protein)
- unc-97 (LIM domain-containing protein unc-97)
- vab-10 (Calponin-homology (CH) domain-containing protein;GAR domain-containing protein;Microtubule-actin cross-linking factor 1;Nesprin-1;Spectrin beta chain)
- vav-1 (Protein vav;Protein vav-1)
- vha-9 (putative V-type proton ATPase subunit F)
- Y19D2B.1 (Tubulin_C domain-containing protein)
- Y1A5A.1 (LIM zinc-binding domain-containing protein)
- Y51H4A.18 (pseudo)
- Y51H4A.19 (pseudo)
- Y57G11C.3 (Putative 6-phosphogluconolactonase)
- zyx-1 (Zyxin)

Set: mitochondria alignment variant WBPhenotype:0001577
